Organism: Homo sapiens
Source: Harmonizome dataset GO Biological Process Annotations 2023
Set type: biological process
Association: gene-biological process associations from curated gene annotations
Measurement: association by literature curation

Genes (16):
PKM, KLF4, VEGFA, S100A1, FUT1, JAK1, BMPER, ITGA5, JMJD8, FGF2, GARS1, TJP1, TNN, PDPK1, FGF1, DLL1

Gene list: positive regulation of sprouting angiogenesis
Any process that activates or increases the frequency, rate or extent of sprouting angiogenesis. (Gene Ontology, GO_1903672)
Link: http://amigo.geneontology.org/amigo/term/GO_1903672
